selenium binding
Candidozyma auris, Gene Ontology annotations

Binding to a selenium (Se) ion.

Identifier: GO:0008430
Parent terms: is a small molecule binding
Aspect: molecular function
Evidence codes: IEA electronic annotation

Genes annotated directly (1):
- CJI97_002068: enables, IEA
